prom1
Homo sapiens, Harmonizome dataset GeneRIF Biological Term Annotations

prominin 1. This gene encodes a pentaspan transmembrane glycoprotein. The protein localizes to membrane protrusions and is often expressed on adult stem cells, where it is thought to function in maintaining stem cell properties by suppressing differentiation. Mutations in this gene have been shown to result in retinitis pigmentosa and Stargardt disease. Expression of this gene is also associated with several types of cancer. This gene is expressed from at least five alternative promoters that are expressed in a tissue-dependent manner. Multiple transcript variants encoding different isoforms have been found for this gene. [provided by RefSeq, Mar 2009] (NCBI Entrez Gene Database, 8842)

Set type: biological term
Association: gene-biological term associations from literature-supported statements describing functions of genes
Measurement: association by literature curation

Genes (5):
ALDH1A1 LIN28B ABCA4 PROM1 CRTC2
